Hypertrophy of skin of soles
Homo sapiens, Human Phenotype Ontology gene annotations

Identifier: HP:0007403
Synonyms: Thick skin of soles
Parent terms: is a Abnormality of the plantar skin of foot

Genes with this phenotype in their diseases (1):
- AKT1 (AKT serine/threonine kinase 1): Proteus syndrome (OMIM:176920)
